nucleoside diphosphate kinase activity
Candidozyma auris, Gene Ontology annotations

Catalysis of the reaction: ATP + nucleoside diphosphate = ADP + nucleoside triphosphate.

Identifier: GO:0004550
Synonyms: nucleoside-diphosphate kinase activity
Parent terms: is a phosphotransferase activity, phosphate group as acceptor; is a nucleobase-containing compound kinase activity
Aspect: molecular function
Evidence codes: IEA electronic annotation

Genes annotated directly (3):
- CJI97_000818: enables, IEA
- CJI97_000827: enables, IEA
- CJI97_000834: enables, IEA
